microRNA set: type 2 fibroblast growth factor receptor binding (GO:0005111)
Species: Mus musculus
Database: miEAA, GO Annotations indirect mature

microRNAs (9):
mmu-miR-124-5p, mmu-miR-155-5p, mmu-miR-17-5p, mmu-miR-185-5p, mmu-miR-1943-5p, mmu-miR-20a-5p, mmu-miR-31-5p, mmu-miR-3473a, mmu-miR-882
